Organism: Homo sapiens
Source: ChEA3 tissue library, prostate
Content: genes co-expressed with the factor in samples of this tissue

Co-expressed genes (300):
ZNF549, ZNF160, CTD-2245F17.3, ZNF44, ZNF674, ZNF611, ZNF891, FAM227A, ZFP14, ZNF551, ZNF8, ZNF667, ZNF506, ZNF766, ZNF333, ZNF557, ZNF546, ZNF417, ZNF587, TMEM67, MBD5, ZNF382, ZNF562, ZNF268, TSPAN10,
SLC60A2, USP49, FAM241A, ZNF713, PLEKHA5, ZNF141, ZNF529, LRCH3, ZBTB25, BAZ2B, ZNF586, ATXN3, FAM221A, ZNF431, CCDC66, ZNF493, CRYBB2P1, ZNF26, LINC02210, ZNF347, ZNF445, EFHC1, WHAMMP3, TEX9, ZNF793,
ZNF345, MDM4, NIBAN3, SLC27A5, SBF2, ZNF470, ZNF440, RP11-551L14.4, ZNF519, ABRAXAS1, ZNF483, AC156455.2, ATAD2B, ANKLE1, GPR155, LTO1, SMAD2, MED28, PHC3, ZNF829, ZC3H6, KIR3DX1, ZNF37A, ZNF785, ZNF426,
FGF13, CCDC125, HERC2P8, HYCC2, DNAL1, MTO1, HERC2P5, TCAF2, FAM47E, ZNF280D, ZNF841, C12orf76, NOTCH2NLA, RP11-307A17.2, ZNF814, CEP43, CA5B, TYW5, ZNF788P, INO80D, ZNF283, ALG11, ZNF587B, TET2, RASGEF1B,
ABCC9, AGO3, ZNF383, TRIM72, KLRD1, CATSPER2, RPP14, ACOT11, BCLAF3, ZNF264, DLEU1, RPS6KA5, ZNF808, ICA1L, ZNF765, ZNF37BP, WTIP, ANKRD36, CHST12, FSIP2, PLEKHM3, HLA-DQA1, NKTR, HLA-L, ORC4,
REV3L, ZNF850, ZNF675, ZNF791, SENP5, SLC35E3, REL, CENPC, MACROD2, RGPD5, HOOK3, RPAP2, C5AR2, ZNF331, PPP2R2B, AC073333.1, OPHN1, CACNA1A, ATF7IP, CFAP70, ORAI2, ZNF85, NCBP3, AKR1B15, ARL17B,
ZNF329, AMN1, GPALPP1, SHPRH, ABCA9, GTF2IRD2, ZNF844, C2orf81, GABPB2, HELB, NOPCHAP1, FBXL20, ZNF665, SLC25A16, OLA1P3, PMM2, SPEF2, CFLAR, AL023806.1, ATP9B, CNKSR3, RP11-10O17.1, ZNF544, RP11-308D16.2, MAGI2,
ZNF320, GCC2, ERVW-1, NEDD4, ITK, C4BPB, PCDHA4, RP11-455G16.1, TMEM192, ZNF554, MAPKAPK5, RAD51D, ASPA, ZNF621, LRRC57, KRABD5, GPLD1, RSKR, TCTN1, KLHL6, DIP2C-AS1, ZNF774, ZNF708, CCDC122, FRRS1L,
SMG1P7, POU5F2, L3MBTL1, TTC7B, HYPK, IKZF3, ANKS4B, MIPOL1, DYNAP, ABCA6, CDKL5, ZNF70, B4GALNT2, PPIP5K2, NPIPB4, ZNF616, BCAS3, PIGL, HINFP, RGPD6, WDPCP, CYB5R4, CYB5R5, RP11-124L9.2, SLC7A14,
SLFN12L, GTF2IP7, DMAC2L, SLC14A2, KATNAL2, AC009060.1, THAP6, LRP2BP, DAAM1, ZDHHC15, SSTR2, ZNF224, KYNU, PAAF1, RP11-9J18.1, TRMT9B, IRGQ, ZNF670-ZNF695, NPHP3, FCAR, TRIM38, ZNF234, ZBTB8B, ZNF773, KMT2A,
AL136097.1, CTCFL, ATM, ZNF124, C4orf36, MORC4, LINC02898, KCNE4, PCDHGA8, RP11-226E21.4, EPC1, PTGES3L, TNRC6B, BLOC1S6, TVP23C, ATP6V0A2, ZNF33A, GADL1, C8orf34, INTS6, GOLGA4, ODF2L, CPLANE1, FRK, RPL32P3,
KIF6, NPAP1, MCF2L2, TIGD1, ZNF33B, RRN3P3, GALR1, TPH2, ZNF721, KPNA5, TMEM45A, ZNF154, AP4S1, EXOSC6, ZNF776, AC024560.3, SMG1, ALMS1, BCAS4, EP400P1, POC1B, SPATA17, PLA2G4C, MTRFR, PDE6A

Transcription factor: ZNF548 (zinc finger protein 548)
